Organism: Caenorhabditis elegans
Source: WormEnrichr library Phenotypes WormBase 2018
Set type: genes associated with a phenotype

Genes (39):
apx-1 atf-6 C05G5.7 cdk-1 clk-2 cyb-3 din-1 dpy-23 ets-5 gale-1 gck-3 hbl-1 ire-1 isw-1 let-7 lin-23 lin-41 lin-42 lov-1 mec-12 mec-7 mecr-1 nsy-1 pie-1 pmk-1
pop-1 pry-1 rpm-1 sbp-1 sek-1 sup-26 tir-1 unc-104 unc-116 vab-3 vps-35 W09H1.4 wnk-1 xbp-1

Gene list: level of transgene expression variant WBPhenotype:0000962
